Disease: nuclear type mitochondrial complex I deficiency 35
Species: Drosophila melanogaster
Database: Alliance of Genome Resources disease annotations
Description: A nuclear type mitochondrial complex I deficiency that has material basis in homozygous or compound heterozygous mutation in the NDUFB10 gene on chromosome 16p13.3.
Identifier: DOID:0112139
Synonyms: MC1DN35; MITOCHONDRIAL COMPLEX 1 DEFICIENCY, NUCLEAR TYPE 35; NDUFB10-related condition
Parent terms: is a autosomal recessive disease; is a nuclear type mitochondrial complex I deficiency
Evidence codes: IEA electronic annotation

Associated genes (1):
- ND-PDSW (NADH dehydrogenase (ubiquinone) PDSW subunit): implicated via orthology, IEA based on NDUFB10 (Hsa)
